nuclear type mitochondrial complex I deficiency 16
Rattus norvegicus, Rat Genome Database disease ontology annotations

A nuclear type mitochondrial complex I deficiency that has material basis in homozygous or compound heterozygous mutation in the NDUFAF5 gene on chromosome 20p12.1.

Identifier: DOID:0112096
Synonyms: MC1DN16; NDUFAF5-RELATED CONDITION
Parent terms: is a autosomal recessive disease; is a nuclear type mitochondrial complex I deficiency
Evidence codes: ISO sequence orthology

Genes annotated directly (1):
- Ndufaf5 (NADH:ubiquinone oxidoreductase complex assembly factor 5): ISO from OMIM; ISO from ClinVar PMID:16199547
